# Age related macular degeneration

Organism: Homo sapiens
Source: DisGeNET, all sources
Class: Disease or Syndrome

Score 0.3 or more (30):
ABCA4 CFB C3 ARMS2 C2 APOE CFH CFHR1 CFI HTRA1 TIMP3 CFHR3 HMCN1 RPGR C9 CFHR4 SLC16A8 CFHR2 RLBP1 VEGFA RAX2 TLR4 FBLN5 C1QTNF5 SQSTM1
ERCC6 TNFRSF10A HIC1 PARP12 NMNAT1

Score 0.1 to 0.3 (118):
- CCR2 (C-C motif chemokine receptor 2)
- CD46 (CD46 molecule)
- SAXO6 (stabilizer of axonemal microtubules 6)
- ABCA1 (ATP binding cassette subfamily A member 1)
- CETP (cholesteryl ester transfer protein)
- LIPC (lipase C, hepatic type)
- PRPH2 (peripherin 2)
- CCL13 (C-C motif chemokine ligand 13)
- ELOVL4 (ELOVL fatty acid elongase 4)
- BEST1 (bestrophin 1)
- PLEKHA1 (pleckstrin homology domain containing A1)
- SKIC2 (SKI2 subunit of superkiller complex)
- CDH3 (cadherin 3)
- PROM1 (prominin 1)
- CST3 (cystatin C)
- COL18A1 (collagen type XVIII alpha 1 chain)
- COL8A1 (collagen type VIII alpha 1 chain)
- RAD51B (RAD51 paralog B)
- TNXB (tenascin XB)
- ALDH3A2 (aldehyde dehydrogenase 3 family member A2)
- IMPG1 (interphotoreceptor matrix proteoglycan 1)
- RDH5 (retinol dehydrogenase 5)
- REST (RE1 silencing transcription factor)
- ATXN7 (ataxin 7)
- TGFBR1 (transforming growth factor beta receptor 1)
- NELFE (negative elongation factor complex member E)
- TOMM40 (translocase of outer mitochondrial membrane 40)
- CFHR5 (complement factor H related 5)
- B3GLCT (beta 3-glucosyltransferase)
- COL10A1 (collagen type X alpha 1 chain)
- ERCC2 (ERCC excision repair 2, TFIIH core complex helicase subunit)
- FBN2 (fibrillin 2)
- TRPM1 (transient receptor potential cation channel subfamily M member 1)
- NOTCH4 (notch receptor 4)
- SYN3 (synapsin III)
- PILRA (paired immunoglobin like type 2 receptor alpha)
- SCAPER (S-phase cyclin A associated protein in the ER)
- IMPG2 (interphotoreceptor matrix proteoglycan 2)
- CNGB3 (cyclic nucleotide gated channel subunit beta 3)
- ACAD10 (acyl-CoA dehydrogenase family member 10)
- PITPNM3 (PITPNM family member 3)
- MFSD8 (major facilitator superfamily domain containing 8)
- AMD1 (adenosylmethionine decarboxylase 1)
- AMD1P2 (adenosylmethionine decarboxylase 1 pseudogene 2)
- ABCC6 (ATP binding cassette subfamily C member 6)
- SERPING1 (serpin family G member 1)
- CLN3 (CLN3 lysosomal/endosomal transmembrane protein, battenin)
- CNN2 (calponin 2)
- COL4A3 (collagen type IV alpha 3 chain)
- CRP (C-reactive protein)
- CX3CR1 (C-X3-C motif chemokine receptor 1)
- CYP21A2 (cytochrome P450 family 21 subfamily A member 2)
- ERCC3 (ERCC excision repair 3, TFIIH core complex helicase subunit)
- EFEMP1 (EGF-like fibulin extracellular matrix protein 1)
- FUT6 (fucosyltransferase 6)
- GTF2E2 (general transcription factor IIE subunit 2)
- IL6 (interleukin 6)
- CXCL8 (C-X-C motif chemokine ligand 8)
- KDR (kinase insert domain receptor)
- CHST6 (carbohydrate sulfotransferase 6)
- MT-TE (mitochondrially encoded tRNA glutamic acid)
- MT-TK (mitochondrially encoded tRNA lysine)
- MT-TL1 (mitochondrially encoded tRNA leucine 1 (UUA/G))
- MYO5A (myosin VA)
- NFE2L2 (NFE2 like bZIP transcription factor 2)
- PBX2 (PBX homeobox 2)
- SERPINF1 (serpin family F member 1)
- PLXNA2 (plexin A2)
- PPT1 (palmitoyl-protein thioesterase 1)
- NECTIN2 (nectin cell adhesion molecule 2)
- RPE (ribulose-5-phosphate-3-epimerase)
- RREB1 (ras responsive element binding protein 1)
- CCL2 (C-C motif chemokine ligand 2)
- SRPK2 (SRSF protein kinase 2)
- TST (thiosulfate sulfurtransferase)
- RNF113A (ring finger protein 113A)
- DPF3 (double PHD fingers 3)
- ALDH1A2 (aldehyde dehydrogenase 1 family member A2)
- WHR1 (winged helix repair factor 1)
- HERC1 (HECT and RLD domain containing E3 ubiquitin protein ligase family member 1)
- ATP6V0D1 (ATPase H+ transporting V0 subunit d1)
- HS3ST4 (heparan sulfate-glucosamine 3-sulfotransferase 4)
- FTCD (formimidoyltransferase cyclodeaminase)
- ABHD2 (abhydrolase domain containing 2, acylglycerol lipase)
- ZFYVE26 (zinc finger FYVE-type containing 26)
- IFT54 (intraflagellar transport 54)
- BBS9 (Bardet-Biedl syndrome 9)
- TMEM97 (transmembrane protein 97)
- MCUB (mitochondrial calcium uniporter dominant negative subunit beta)
- ANO10 (anoctamin 10)
- NPLOC4 (NPL4 homolog, ubiquitin recognition factor)
- RPGRIP1 (RPGR interacting protein 1)
- ARHGAP21 (Rho GTPase activating protein 21)
- MARK4 (microtubule affinity regulating kinase 4)
- XYLT1 (xylosyltransferase 1)
- XYLT2 (xylosyltransferase 2)
- SEMA4A (semaphorin 4A)
- TRPM3 (transient receptor potential cation channel subfamily M member 3)
- SPG11 (SPG11 vesicle trafficking associated, spatacsin)
- PLA2G12A (phospholipase A2 group XIIA)
- CEP78 (centrosomal protein 78)
- EXOC3L2 (exocyst complex component 3 like 2)
- CCNQ (cyclin Q)
- SYCE1 (synaptonemal complex central element protein 1)
- RP1L1 (RP1 like 1)
- NLRP3 (NLR family pyrin domain containing 3)
- TTC8 (tetratricopeptide repeat domain 8)
- BBS5 (Bardet-Biedl syndrome 5)
- MPLKIP (M-phase specific PLK1 interacting protein)
- NT5DC1 (5'-nucleotidase domain containing 1)
- KCNT2 (potassium sodium-activated channel subfamily T member 2)
- LINC00243 (long independently transcribed non-coding RNA 243)
- GTF2H5 (general transcription factor IIH subunit 5)
- MFF-DT (MFF divergent transcript)
- PRCD (photoreceptor disc component)
- ADAMTS9-AS2 (ADAMTS9 antisense RNA 2)
- DISC1FP1 (DISC1 fusion partner 1)
- C2-AS1 (C2 antisense RNA 1)

Score below 0.1, mostly text-mined (537):
FHL1, GABPA, HIF1A, IL1B, LPL, MMP2, TLR3, FLT1, SOD2, TNF, APOB, GSTM1, MMP9, PON1, PRPH, HPLH1, CD36, ACE, IL17A, SOD1, AKR1A1, ARMC9, CD59, CP, FGF2,
GSTT1, IL18, MME, RNR2, MYP2, PGF, PPARA, RS1, TLR2, PPARGC1A, SIRT1, SMUG1, MIR155, C20orf181, ADM, AHR, BDNF, BMP4, SCARB1, CCR3, CRX, CRYAB, ELN, F3, GSTP1,
HLA-C, IGF1, CXCL10, MBL2, OGG1, P2RX7, MAPK3, PTX3, RENBP, CX3CL1, SGCD, SLC2A1, TF, SUCLA2, ADIPOQ, ABCG1, DICER1, HPGDS, IL17RC, MIR146A, NAT2, ACAT1, AGER, AIF1, ALB,
ANG, ANPEP, ATM, CXCR5, TSPO, CASP1, CAT, CHI3L1, CLU, CTRB1, CYP27A1, CD55, DECR1, CFD, DIAPH2, EPHX1, FGFR1, GAST, GALNS, GAS6, GSTM5, GTF2H1, HLA-B, HLA-DQB1, HLA-G,
HMOX2, HP, IGFBP7, IL10, LAMP1, LRP6, MAN2B1, MCDR1, MEFV, MT2A, MT-ND2, MUTYH, OCA2, OTX2, SERPINE1, CFP, PIK3CA, PIK3CB, PIK3CD, PIK3CG, PLG, POLR2B, PPARG, MAPK1, RGS10,
RORA, CXCL11, CXCL12, SELE, TFR2, TGFB1, TIMP1, UNG, VLDLR, VTN, VWF, XRCC1, PDE5A, PEA15, MYOM2, POSTN, KHDRBS1, NUP62, FSCN2, SETD2, DCTN4, SUCNR1, PNPLA2, FKBPL, TNMD,
CIAO3, PAGR1, MFRP, NOA1, AGBL4, IL33, DAPL1, FTMT, SLCO6A1, GSTK1, GDF6, MIR150, MIR626, ACAT2, ACO1, ACTB, ACVRL1, PARP1, AGT, AGTR1, AKT2, ANGPT1, ANGPT2, XIAP, APOA1,
APP, AQP1, ARNT, BCL2, BMP6, KLF5, C3AR1, C4A, C4BPA, C4BPB, CAPN5, C5, CACNA1C, CALCR, CALR, CAPG, CASP5, CASP8, CAV1, CD5L, CD28, CD34, CD40, CDH7, CDKN1C,
CDKN2A, CDKN2D, CCR1, LTB4R, CNR1, CNTF, CRK, CRYBB1, CRYBB2, MAPK14, CTNNA1, CTNNB1, CYP1A2, CYP2C19, CYP24A1, NQO1, DMBT1, DMD, DMRT1, DNASE1, E2F2, ECM1, EEF1B2P2, EGF, ELAVL2,
EPAS1, EPO, ERG, ESR1, ETS1, F2, F9, F10, FABP5, FCGR2A, FCGR3A, FCGR3B, FCN2, FECH, FGFR2, VEGFD, FLT4, FMOD, FN1, FOSB, FPR1, FRK, MTOR, G6PD, GDF2,
GEM, GHSR, GCLC, GCLM, GNB3, GNGT2, GRK5, GPX3, CXCL1, GSR, GSTM2, GSTZ1, GTF2H4, GUCA1A, HLA-A, HLA-DPB1, HLA-DQA1, HLA-DRB1, HMGB1, HMOX1, HSD11B1, HSPA4, HSPG2, TNC, ICAM1,
IFNG, IGF1R, IL1A, IL2, IL2RA, IL2RG, IL6ST, IL13, IL15, IMPDH1, ISG20, ITGAM, KIR2DS1, KIR3DL1, KIR3DL2, KRT8, LAMA3, LAMP2, LCN2, LGALS1, FADS1, LOXL1, LPA, LRP5, MAP2,
MDM2, MFGE8, MGST1, CXCL9, MMP1, MMP3, MMP7, MMP13, MMP14, MNAT1, CD200, MTTP, MYO7A, MYOG, NCAM1, NGF, GNE, NOS2, NPHP1, SLC11A2, P2RX4, PEX1, SERPINA1, SERPINB8, PLCG2,
PLEK, PLTP, PON2, PPARD, MAPK8, MASP1, PTEN, RAD51, RAP1A, REG1A, RFC2, RGR, RHO, ROBO1, ROM1, ROS1, RPE65, SRL, CCL11, CCL22, CXCL6, CXCL5, XCL1, SELL, SELP,
SET, TRA2B, SKI, SLC6A8, SLPI, SRM, SST, STAT3, STC1, PPP1R11, TEP1, TERF2, TFRC, TGFB2, TGFBR2, THBD, THBS1, TIMP2, TLR1, TSPAN7, TP53, TRAF6, TTN, TTPA, TXN,
UGT2B17, VEGFC, EZR, VIM, WNT7A, WNT7B, ZFP36, CXCR4, ALDH5A1, AIMP2, FZD4, GEMIN2, AOC3, EDF1, RIPK1, TNFSF14, SPHK1, USP6, HGS, SCAF11, XPR1, DLGAP1, MMP20, NHERF2, GRAP2,
FADS2, ABCG2, ITM2B, IL27RA, TBPL1, SEMA3E, HDAC9, KEAP1, ZEB2, HEPH, NR2E3, ABCB6, NR1H3, LRPPRC, ATP6AP2, TSHZ1, ABCA7, CACNG3, SEMA3A, ARIH2, MERTK, NOP56, ATG7, CXCL13, AHSA1,
SLCO1B1, TXNIP, CGRRF1, HSPH1, CYP46A1, GPR75, METAP2, KERA, MAP4K1, FILIP1L, NLRP1, CD93, DKK1, CRB1, ANGPTL2, OSBP2, IL17RA, RNF19A, MYRIP, CHMP2B, PCDHGA12, POLDIP2, PRPF31, OPTC, FGF21,
CLUL1, NALF2, BHLHE22, SGSM3, TBK1, PRSS50, ICOS, VSX1, IL22, MBL3P, RDH8, ADIPOR1, ANGPTL4, TLR7, IL23A, GHRL, RTEL1, IL17D, BCO1, TREM2, DDIT4, P4HTM, ZCWPW1, FGD6, APOM,
MYDGF, BBX, SLURP1, KIDINS220, HAMP, IL21, ADIPOR2, HDAC11, SCD5, LRRTM4, WDCP, TLR10, SESN2, PROK1, FNDC1, UBE3D, CDHR1, CYP2R1, TDRD9, RBM45, DCP1B, HYLS1, LINC03040, PELI3, IL27,
ZNF503-AS1, ASPM, STING1, EYS, MIA3, CA13, TNFRSF10A-DT, LCN9, MIRLET7B, MIRLET7D, MIR106B, MIR132, MIR144, MIR152, MIR17, MIR184, MIR20A, MIR25, MIR27A, MIR29A, MIR29B1, MIR29B2, MIR301A, MIR31, MIR34A,
MIR9-1, MIR93, CTRB2, MIR302D, MIR424, MIR486-1, MIR661, TEC, MIR4258, MIR3121, MIR4480, H3P13

UMLS: C0242383
